muscle cell of abdominal 7 ventral acute muscle 3
Drosophila melanogaster, Alliance of Genome Resources curated wild-type expression

Any muscle cell (FBbt:00005074) that is part of some abdominal 7 ventral acute muscle 3 (FBbt:00058720).

Identifier: FBbt:00000916
Synonyms: A7 VA3 cell
Parent terms: is a muscle cell of ventral acute muscle 3; is a abdominal 7 ventral acute muscle cell; part of abdominal 7 ventral acute muscle 3

Genes expressed here (2):
- ap (apterous): (embryonic stage, in situ reporter) PMID:1524829
- mtSSB (mitochondrial single stranded DNA-binding protein): (larval stage, protein expression) PMID:1460464
